# toxascariasis

Organism: Rattus norvegicus
Source: Rat Genome Database disease ontology annotations
Evidence codes: ISO sequence orthology

A parasitic helminthiasis infectious disease that involves parasitic infection of dogs, cats and foxes with Toxascaris leonina causing damage to the lining of the intestine. The symptoms include diarrhea, vomiting and loss of appetite.

Genes annotated directly (1):
- Tslp (thymic stromal lymphopoietin): ISO PMID:24327787

Identifier: DOID:3107
Synonyms: toxascariases
Parent terms: is a Ascaridida Infections
